Organism: Homo sapiens
Source: Enrichr library Reactome 2022
Set type: genes taking part in a curated pathway
Resource: https://reactome.org/download-data

Genes (619):
ARRB1, CALCRL, GNAS, AVPR2, HTR1B, CCR1, GRPR, CPAMD8, OPN4, P2RY14, FFAR2, SSTR2, IAPP, GRM5, NMS, GNG11, GPR45, CALM1, GRM3, PLCB2, CYSLTR2, GNAT2, TAS2R30, KISS1R, PRPF38B,
GPR150, TACR3, RGS21, UCMA, MAPK1, RGS4, GNB5, DAGLA, GNAL, NLRP3, PDE8A, HRH2, LTB4R2, ITGB1, LTB4R, OPN1LW, ADCYAP1R1, AVPR1A, DGKA, PROK2, ITPR3, CCR8, GPR65, ADM2, TAS2R14,
VAV1, TAAR1, PDE4D, CCL5, ARHGEF7, RGS5, GNG12, NBEA, MLNR, OXER1, ITPR1, NPY4R2, CRHR1, HCRT, XCL2, TRPC7, PRKCG, APLN, CXCR6, NPBWR2, HCAR3, ADRB3, GNG5, EGFR, OPN5,
GNGT1, ARHGEF6, C5AR1, EDNRA, RXFP1, CHRM1, ABR, ANXA1, PDE7A, HTR4, KALRN, TSHB, FSHR, RGS17, RGS18, CAMK2B, CHGA, GRM4, PDPK1, MC1R, GPR55, UTS2R, TAS2R3, ADORA2B, F2RL1,
PMCH, PDE8B, ARHGEF39, INSL5, GNG2, OPRM1, SOS1, GNAI3, AGTR1, PIK3R3, MMP3, S1PR3, PPP2R5D, PCDHA4, CX3CR1, ARHGEF10, GNB4, DGKK, ARHGEF38, CALCB, TBXA2R, GNG7, TAS1R1, TACR2, GNA15,
C3, PLA2G4A, GPR17, AGTR2, GRM8, GPR37, SSTR1, TAC3, RLN2, EDNRB, TAC1, SCTR, CHRM4, PLEKHG2, AHCYL1, GPR183, RGR, UBD, GPHA2, OPRD1, GPRC6A, PLCB4, CCL27, PPP3CB, CCL19,
GLP1R, TAS2R31, MCHR2, NPS, FFAR3, CXCL13, XCL1, GNA12, TAS2R9, PPP2R1B, GHRH, PLCB1, CCKBR, TAS2R19, FSHB, PREX1, AKAP13, TACR1, PDE4C, TAS2R8, PPY, TAS2R4, TAS2R50, NMUR1, RXFP2,
F2RL3, GRM2, PRKAR1A, DRD4, MC4R, GNRH2, ADCY4, LPAR3, ADRB1, GPSM1, TAS2R13, PRKAR1B, ABHD6, TAS2R10, AKT2, FFAR1, OPN1MW3, ARHGEF16, PDYN, GNG13, RIPK2, GPR68, PRKCQ, TSHR, PRKCD,
PTGFR, TAS2R39, CXCL9, GRK3, SCT, CREB1, ARHGEF11, PTH1R, GIPR, PTGER1, PYY, RAMP3, PDE4B, HTR2C, CAMKK1, SSTR5, GPR132, QRFP, ARHGEF26, GPR32, ADRA2A, HTR7, CHRM5, CAMK4, CCL4L1,
PDE10A, PIK3CA, GAST, GAL, RGS16, PPP3CC, HTR5A, PDE3A, CCL4, CCR7, ADORA1, PTRH2, ADRA1A, PTGDR2, AVPR1B, PDE2A, LPAR2, VIPR2, PRKACG, CAMK2D, NMUR2, F2RL2, PTGER4, ACKR3, GALR3,
CCL16, FFAR4, NPY, PCP2, SSTR3, PROKR2, HCAR2, HCRTR1, DGKZ, CXCL6, TAS2R45, RASGRF2, SSTR4, PIK3R1, ADCY5, ARHGEF37, GRK5, RAMP1, RGS14, RHOC, CALCA, GRK2, CXCR5, DGKD, PDE1C,
P2RY1, PDE11A, SHC1, CCL13, RGS12, MCF2, TAS2R7, ADRB2, P2RY13, PENK, RGS10, AKT3, ECT2, PRKAR2B, KNG1, GHRL, GPR37L1, INSL3, CXCL2, PRKACB, BDKRB2, HRAS, DGKE, ADRA1D, LHCGR,
BDKRB1, GLP2R, ADORA3, NMBR, PDE1B, C5, ARHGEF40, CCL20, GRM6, CCL25, RPS6KA2, P2RY6, ARHGEF19, ADRA2B, GPNMB, ARHGEF10L, CXCR4, APP, GNAI1, RXFP3, ARHGEF15, ADORA2A, CRH, MCF2L, PKN1,
ITSN1, TAS1R2, TAAR8, ABHD12, CXCL11, DGKH, PDE1A, RAMP2, OBSCN, TAS2R60, LPAR6, ARHGEF12, PDE3B, NPY5R, ADRA2C, RGS11, ARHGEF3, BTK, GPR176, GNRH1, CXCR2, PPBP, NPSR1, ARHGEF25, RASGRP1,
RGS20, F2R, CXCR1, PTGER3, DGKB, GNAZ, UTS2, GNG10, GPR18, HTR2A, GNAT3, ARHGEF9, CXCL16, PIK3R5, GPR4, TTF2, ADCY7, PPP2CA, CXCR3, TRIO, TAS2R1, PPP2CB, HEBP1, GPHB5, GPR83,
SOS2, ARHGEF4, VIPR1, CRHR2, GNAT1, TAS2R41, ROCK2, NMU, CYSLTR1, GPER1, S1PR2, CCR2, P2RY10, ARHGEF17, HTR1D, ADCY1, PDE4A, CAMKK2, PLXNB1, RASGRP2, GNA14, GALR2, ADCY9, GPSM2, TRH,
CALCR, VAV3, OXT, CCL21, OXGR1, P2RY12, PRKCE, DAGLB, EDN3, VAV2, RGS1, OXTR, PPP3R1, TRPC6, FPR1, GPR143, PRKX, CAMK2G, CCR3, ROCK1, GNA11, CXCL3, GRK6, TAS2R42, TAS2R5,
CNOT6, UTS2B, PNOC, GPR31, GRM1, ARHGEF1, PTGDR, RPS6KA3, CORT, RGS3, RRH, TRHR, RHO, C1QTNF1, CX3CL1, NPY2R, OPRL1, PTHLH, RXFP4, TAS2R46, OPN3, S1PR4, MAPK7, EDN1, PRKCB,
CCR9, HBEGF, ADCY6, MCHR1, MAPK3, LPAR5, FGD1, LPAR1, RGS19, HTR1F, PPP1R1B, XCR1, POMC, GABBR2, APLNR, OPN1SW, CDC42, HTR1E, GNGT2, NPFF, TAS2R38, CHRM3, ARHGEF35, RHOA, PRKCA,
PTAFR, GNB2, TAS2R20, DGKG, PPP1CA, PRKAR2A, RPS6KA1, NPFFR1, PTGIR, MC2R, SRC, GPR25, PPP3CA, ADCY8, GHSR, OPRK1, CASR, TRPC3, CXCL12, GALR1, S1PR5, GPR15, DGKQ, TAAR9, ITPR2,
GNAQ, LHB, GPR27, CCR6, TAS1R3, GNG4, ARHGEF2, BRS3, GPSM3, TAAR6, CXCL8, SST, GPR20, TIAM2, DRD5, GNAI2, TAS2R43, TAS2R40, ARRB2, ITGA5, PIK3R2, P2RY4, EDN2, ACKR4, NTSR2,
CXCL5, PIK3CG, RGS9BP, CXCL1, TAS2R16, NPY1R, DHX34, RGS22, TIAM1, FGD4, NPBWR1, SFTPA2, ADCY2, SUCNR1, GPR39, GNB3, HRH4, HCAR1, C3AR1, ARHGEF5, NRAS, ADM, PIK3R6, RGS7, CCKAR,
ADCYAP1, P2RY2, MTNR1B, ARHGEF18, NGEF, DRD1, PPP2R1A, MC5R, KISS1, MTNR1A, LPAR4, RGS8, CDK5, MC3R, CCL23, PROK1, KPNA2, CAMK2A, NPFFR2, CCL28, CCR5, PTH2, PTGER2, RHOB, DRD3,
GHRHR, GNG3, HTR6, FPR2, ARHGEF33, ADRA1B, GNA13, MRLN, DGKI, PRKCH, TAAR5, CHRM2, GNG8, NTSR1, GPR84, PF4, GNB1, RGSL1, NTS, AGXT, GRB2, PTH2R, PLCB3, RLN3, PPAN-P2RY11,
MGLL, GPBAR1, PROKR1, FPR3, CXCL10, AKT1, NPW, CCL1, PLEKHG5, CD200R1, GRM7, QRFPR, GCG, PDE7B, GNRHR, NPB, SAA2, RGS6, PCDHA6

Set: GPCR Downstream Signaling R-HSA-388396
